Organism: Schizosaccharomyces pombe
Source: Gene Ontology annotations
Aspect: molecular function
Evidence codes: IEA electronic annotation; ISO sequence orthology

Genes annotated directly (2):
- SPOM_SPAC750.08C: enables, IEA; ISO
- mae2 (malate dehydrogenase Mae2): enables, IEA

GO term: malic enzyme activity
Catalysis of the oxidative decarboxylation of malate with the concomitant production of pyruvate.
Identifier: GO:0004470
Parent terms: is a malate dehydrogenase activity
Child terms with annotated genes: malate dehydrogenase (decarboxylating) (NAD+) activity (1)
